# acetyl-coa metabolic process

Organism: Homo sapiens
Source: Harmonizome dataset GO Biological Process Annotations
Set type: biological process
Association: gene-biological process associations from curated gene annotations
Measurement: association by literature curation

The chemical reactions and pathways involving acetyl-CoA, a derivative of coenzyme A in which the sulfhydryl group is acetylated; it is a metabolite derived from several pathways (e.g. glycolysis, fatty acid oxidation, amino-acid catabolism) and is further metabolized by the tricarboxylic acid cycle. It is a key intermediate in lipid and terpenoid biosynthesis. (Gene Ontology, GO_0006084)

Genes (19):
AADAT AASS ACACA ACACB ACOT12 ACSS1 ACSS2 DLST FASN KYNU MLYCD MVD MVK NUDT7 PDHA1 PDHB PIPOX PMVK TDO2

Link: http://amigo.geneontology.org/amigo/term/GO:0006084
